# PMC1186734__F6

Organism: Homo sapiens
Source: Harmonizome dataset PFOCR Pathway Figure Associations 2023
Set type: pathway

Glucocorticoid Receptor-Dependent Gene Regulatory Networks (Pathway Figure Optical Character Recognition, )

Genes (52):
- ABCA1 (ATP binding cassette subfamily A member 1)
- ADM (adrenomedullin)
- APOA2 (apolipoprotein A2)
- B2M (beta-2-microglobulin)
- BRD2 (bromodomain containing 2)
- CASP3 (caspase 3)
- CKS1B (CDC28 protein kinase regulatory subunit 1B)
- DBI (diazepam binding inhibitor, acyl-CoA binding protein)
- E2F1 (E2F transcription factor 1)
- E2F4 (E2F transcription factor 4)
- EIF4G1 (eukaryotic translation initiation factor 4 gamma 1)
- ETS2 (ETS proto-oncogene 2, transcription factor)
- FNTA (farnesyltransferase, CAAX box, subunit alpha)
- GAS1 (growth arrest specific 1)
- HLA-B (major histocompatibility complex, class I, B)
- HLA-C (major histocompatibility complex, class I, C)
- HLA-G (major histocompatibility complex, class I, G)
- HMGCS2 (3-hydroxy-3-methylglutaryl-CoA synthase 2)
- HNF4A (hepatocyte nuclear factor 4 alpha)
- HOXA5 (homeobox A5)
- HSPA4 (heat shock protein family A (Hsp70) member 4)
- IGFBP1 (insulin like growth factor binding protein 1)
- JUN (Jun proto-oncogene, AP-1 transcription factor subunit)
- LCAT (lecithin-cholesterol acyltransferase)
- MAPK1 (mitogen-activated protein kinase 1)
- MKNK2 (MAPK interacting serine/threonine kinase 2)
- MMP11 (matrix metallopeptidase 11)
- MMP7 (matrix metallopeptidase 7)
- MYC (MYC proto-oncogene, bHLH transcription factor)
- NCOA1 (nuclear receptor coactivator 1)
- NCOA2 (nuclear receptor coactivator 2)
- NFKBIB (NFKB inhibitor beta)
- NR1H3 (nuclear receptor subfamily 1 group H member 3)
- NR3C1 (nuclear receptor subfamily 3 group C member 1)
- NRIP1 (nuclear receptor interacting protein 1)
- ONECUT1 (one cut homeobox 1)
- PCK1 (phosphoenolpyruvate carboxykinase 1)
- PPARA (peroxisome proliferator activated receptor alpha)
- PPARG (peroxisome proliferator activated receptor gamma)
- PPARGC1A (PPARG coactivator 1 alpha)
- PSMA3 (proteasome 20S subunit alpha 3)
- PSMA6 (proteasome 20S subunit alpha 6)
- PSMB8 (proteasome 20S subunit beta 8)
- RELA (RELA proto-oncogene, NF-kB subunit)
- SERPINA1 (serpin family A member 1)
- SMARCA4 (SWI/SNF related BAF chromatin remodeling complex subunit ATPase 4)
- STAT1 (signal transducer and activator of transcription 1)
- STUB1 (STIP1 homology and U-box containing protein 1)
- TNF (tumor necrosis factor)
- TXN (thioredoxin)
- YWHAE (tyrosine 3-monooxygenase/tryptophan 5-monooxygenase activation protein epsilon)
- YY1 (YY1 transcription factor)

Study: PMC1186734
Link: https://pfocr.wikipathways.org/figures/PMC1186734__F6.html
